Pseudomonas syringae pv. syringae FF5: curated Gene Ontology annotations
Source: UniProt-GOA
Evidence codes: EXP inferred from experiment

protein serine kinase activity (molecular function, GO:0106310)
- hopBF1 (Type III effector protein HopBF1): enables, EXP PMID:31522888
